Disease: autosomal recessive autoinflammation, panniculitis, and dermatosis syndrome
Species: Rattus norvegicus
Database: Rat Genome Database disease ontology annotations
Description: An autoinflammation, panniculitis, and dermatosis syndrome characterized by neonatal onset of recurrent fever, erythematous rash with painful nodules, painful joints, and lipodystrophy and has material basis in homozygous or compound heterozygous loss-of-function mutation in the OTULIN gene on chromosome 5p15.
Identifier: DOID:0080163
Synonyms: AIPDS; AIPDSB; infantile-onset periodic fever-panniculitis-dermatosis syndrome; ORAS; OTULIN-autoinflammatory syndrome; OTULIN-related autoinflammatory syndrome
Parent terms: is a autosomal recessive disease; is a autoinflammation, panniculitis, and dermatosis syndrome; is a Hereditary Autoinflammatory Diseases
Evidence codes: ISO sequence orthology

Genes annotated directly (1):
- Otulin (OTU deubiquitinase with linear linkage specificity): ISO from OMIM; ISO from ClinVar PMID:25741868
